Organism: Macaca mulatta
Source: Gene Ontology annotations
Aspect: biological process
Evidence codes: IEA electronic annotation

Genes annotated directly (1):
- IARS1: involved in, IEA

GO term: isoleucyl-tRNA aminoacylation
The process of coupling isoleucine to isoleucyl-tRNA, catalyzed by isoleucyl-tRNA synthetase. The isoleucyl-tRNA synthetase is a class-I synthetase. The activated amino acid is transferred to the 2'-OH group of a isoleucine-accetping tRNA. The 2'-O-aminoacyl-tRNA will ultimately migrate to the 3' position via transesterification.
Identifier: GO:0006428
Parent terms: is a tRNA aminoacylation for protein translation
